# NOTCH T ALL UP CONCENSUS

Organism: Homo sapiens
Source: SignatureDB (Staudt laboratory)

Genes (13):
- AGFG1
- CD82
- DTX1
- HES1
- HEY1
- HEYL
- IFI16
- IL2RA
- LOC644192
- MYC
- NOTCH1
- NOTCH3
- PTCRA
